Gene set: GTP metabolic process (GO:0046039)
Species: Caenorhabditis elegans
Database: WormEnrichr library GO Biological Process GeneRIF
Set type: genes linked to the term through PubMed papers that mention both

Genes (89):
arl-13, unc-104, ksr-1, agef-1, rab-11.1, ran-1, ctbp-1, rei-1, rab-28, sec-10, cls-1, sorf-2, csr-1, snt-1, tbc-2, rpm-1, mtcu-2, arf-5, spd-1, unc-5, mttu-1, rab-10, cyk-4, rho-1, grk-2,
mrck-1, atx-2, aex-3, unc-108, rab-5, pat-2, nphp-2, nlp-12, unc-116, gop-1, mut-16, chdp-1, mig-39, amph-1, noah-2, ani-1, sar-1, sid-3, par-6, unc-40, nca-2, dma-1, arl-3, vps-33.1, vps-34,
par-3, lrk-1, lin-45, unc-101, dop-3, arl-8, rab-3, mig-2, let-23, ina-1, mom-5, unc-6, madd-3, act-1, unc-119, ced-10, rhgf-2, gbb-1, gpa-3, let-99, cdc-42, ced-7, ndc-80, unc-73, bmk-1,
let-502, lat-1, nrf-5, atg-9, vab-1, amx-2, ccm-3, crml-1, sorf-1, spv-1, vps-33.2, ngp-1, ral-1, mtcu-1
